# GO0055072 iron ion homeostasis

Organism: Rattus norvegicus
Source: miEAA, miRWalk GO mature

microRNAs (6):
rno-let-7e, rno-miR-145-5p, rno-let-7d-5p, rno-let-7a-5p, rno-let-7e-5p, rno-miR-494-3p
